# GO0071949 fad binding

Organism: Homo sapiens
Source: miEAA, miRWalk GO mature

microRNAs (8):
- hsa-miR-744-5p
- hsa-miR-484
- hsa-miR-378a-3p
- hsa-miR-98-5p
- hsa-miR-149-5p
- hsa-miR-23b-5p
- hsa-miR-124-3p
- hsa-miR-92a-3p
